# SLK (STE20 like kinase)

Organism: Homo sapiens
Source: KEA3, HIPPIE library
Content: binding partners from HIPPIE

Interacting proteins (32):
- AIFM1 (apoptosis inducing factor mitochondria associated 1)
- ARHGEF1 (Rho guanine nucleotide exchange factor 1)
- CASP3 (caspase 3)
- CCNB2 (cyclin B2)
- CDH1 (cadherin 1)
- CLSTN1 (calsyntenin 1)
- EFTUD2 (elongation factor Tu GTP binding domain containing 2)
- FGB (fibrinogen beta chain)
- GABARAP (GABA type A receptor-associated protein)
- GTF2E2 (general transcription factor IIE subunit 2)
- HGS (hepatocyte growth factor-regulated tyrosine kinase substrate)
- HSPA9 (heat shock protein family A (Hsp70) member 9)
- IKBKE (inhibitor of nuclear factor kappa B kinase subunit epsilon)
- KEAP1 (kelch like ECH associated protein 1)
- MAP4 (microtubule associated protein 4)
- MED4 (mediator complex subunit 4)
- MRPL43 (mitochondrial ribosomal protein L43)
- NEURL4 (neuralized E3 ubiquitin protein ligase 4)
- NONO (non-POU domain containing octamer binding)
- NSFL1C (NSFL1 cofactor)
- NTRK1 (neurotrophic receptor tyrosine kinase 1)
- PDZK1 (PDZ domain containing 1)
- PITHD1 (PITH domain containing 1)
- PPP1R2 (protein phosphatase 1 regulatory inhibitor subunit 2)
- RABL2A (RAB, member of RAS oncogene family like 2A)
- RBM8A (RNA binding motif protein 8A)
- SFN (stratifin)
- SLK (STE20 like kinase)
- SNRNP27 (small nuclear ribonucleoprotein U4/U6.U5 subunit 27)
- TTC4 (tetratricopeptide repeat domain 4)
- YWHAB (tyrosine 3-monooxygenase/tryptophan 5-monooxygenase activation protein beta)
- YWHAZ (tyrosine 3-monooxygenase/tryptophan 5-monooxygenase activation protein zeta)
